Ovibos moschatus: curated Gene Ontology annotations
Source: UniProt-GOA
Evidence codes: ISS sequence or structural similarity

copper ion binding (molecular function, GO:0005507)
- PRNP (Major prion protein): enables, ISS

Golgi apparatus (cellular component, GO:0005794)
- PRNP: located in, ISS

membrane raft (cellular component, GO:0045121)
- PRNP: colocalizes with, ISS

mitochondrial inner membrane (cellular component, GO:0005743)
- MT-CYB (Cytochrome b): located in, ISS

plasma membrane (cellular component, GO:0005886)
- PRNP: located in, ISS
- MC1R (Melanocyte-stimulating hormone receptor): located in, ISS
